# PANX1

Organism: Homo sapiens
Source: miEAA, miRTarBase mature

microRNAs (31):
hsa-miR-192-5p, hsa-miR-548ad-5p, hsa-miR-548c-5p, hsa-miR-548w, hsa-miR-548ae-5p, hsa-miR-548i, hsa-miR-548t-5p, hsa-miR-559, hsa-miR-548o-5p, hsa-miR-548ab, hsa-miR-125a-5p, hsa-miR-548b-5p, hsa-miR-548am-5p, hsa-miR-548h-5p, hsa-miR-16-5p, hsa-miR-548ap-5p, hsa-miR-548ak, hsa-miR-548y, hsa-miR-548bb-5p, hsa-miR-548n, hsa-miR-548az-5p, hsa-miR-548as-5p, hsa-miR-548au-5p, hsa-miR-548aq-5p, hsa-miR-10a-5p,
hsa-miR-548ar-5p, hsa-miR-890, hsa-miR-548a-5p, hsa-miR-548ay-5p, hsa-miR-548j-5p, hsa-miR-548d-5p
